Organism: Homo sapiens
Source: miEAA, HMDD precursor

microRNAs (3):
hsa-mir-155, hsa-mir-301a, hsa-mir-21

microRNA set: Demyelinating Diseases
